GO term: positive regulation of type B pancreatic cell apoptotic process
Species: Homo sapiens
Database: Gene Ontology annotations
Description: Any process that activates or increases the frequency, rate or extent of type B pancreatic cell apoptotic process.
Identifier: GO:2000676
Synonyms: positive regulation of pancreatic B cell apoptosis; positive regulation of pancreatic beta cell apoptosis
Parent terms: is a positive regulation of epithelial cell apoptotic process; is a regulation of type B pancreatic cell apoptotic process
Regulates: positively regulates type B pancreatic cell apoptotic process
Aspect: biological process
Evidence codes: IEA electronic annotation; TAS traceable author statement

Genes annotated directly (3):
- EIF2S1 (eukaryotic translation initiation factor 2 subunit alpha): involved in, IEA
- IL6 (interleukin 6): involved in, TAS PMID:18719127
- ISL1 (ISL LIM homeobox 1): involved in, IEA
